Organism: Homo sapiens
Source: DisGeNET, all sources
Class: Finding

Score 0.1 to 0.3 (35):
CDC6, DVL1, DVL3, ESR2, FGFR2, MTOR, FZD2, IRF6, KMT2A, ROR2, ORC1, ORC4, POR, RAD21, WNT5A, SMC1A, CDC45, TP63, SMC3, FIG4, ORC6, RAB3GAP2, NIPBL, SETBP1, SLC25A24,
GMNN, RIPK4, SETD5, VAC14, HDAC8, KMT2C, CDT1, UBE3B, B3GLCT, EBF3

Disease: Small labia majora
UMLS: C0566899
